EPHA2
Homo sapiens, miEAA, NPInter mature

microRNAs (62):
hsa-miR-548c-3p hsa-miR-2355-5p hsa-miR-200a-3p hsa-miR-374b-3p hsa-miR-373-3p hsa-miR-888-3p hsa-miR-142-3p hsa-miR-548n hsa-miR-4465 hsa-miR-520e-3p hsa-miR-1297 hsa-miR-369-3p hsa-miR-577 hsa-miR-630 hsa-miR-548a-5p hsa-miR-1291 hsa-miR-1908-5p hsa-miR-141-3p hsa-miR-302e hsa-miR-3148 hsa-miR-3187-3p hsa-miR-3163 hsa-miR-548w hsa-miR-520c-3p hsa-miR-1255a
hsa-miR-183-3p hsa-miR-509-3-5p hsa-miR-340-3p hsa-miR-372-3p hsa-miR-410-3p hsa-miR-4283 hsa-miR-3133 hsa-miR-10b-3p hsa-miR-663b hsa-miR-654-3p hsa-miR-208b-3p hsa-miR-548b-3p hsa-miR-146b-3p hsa-miR-338-3p hsa-miR-548j-5p hsa-miR-520d-3p hsa-miR-302d-3p hsa-miR-302a-3p hsa-miR-376a-5p hsa-miR-708-3p hsa-miR-1255b-5p hsa-miR-559 hsa-miR-186-3p hsa-miR-576-3p hsa-miR-548d-3p
hsa-miR-26b-3p hsa-miR-744-3p hsa-miR-520b-3p hsa-miR-26a-2-3p hsa-miR-302b-3p hsa-miR-548i hsa-miR-520a-3p hsa-miR-663a hsa-miR-302c-3p hsa-miR-1972 hsa-miR-548h-5p hsa-miR-1909-3p
